Compounds and their targets, Probes & Drugs
Organism: Homo sapiens

Tildacerfont: CRHR1 (antagonist)
TELAVANCIN: CRHR1 (antagonist); CHRNA3 (agonist); CHRNA2 (agonist)
PEXACERFONT: CRHR1 (antagonist; biochemical pActivity 6.47; cellular pActivity 7.41; drug target); TACR2 (biochemical pActivity 5.31); ADORA1 (cellular pActivity 5.58)
CRA1000: CRHR1 (antagonist; biochemical pActivity 6.75); CRHR2 (biochemical pActivity 7.9)
α-helical CRF: CRHR1 (antagonist; biochemical pActivity 7.55); CRHR2 (antagonist; biochemical pActivity 8.7)
CP-376395: CRHR1 (antagonist; biochemical pActivity 7.92; cellular pActivity 8.29)
CP-316,311: CRHR1 (antagonist; biochemical pActivity 8.07; cellular pActivity 7.56)
NBI-34041: CRHR1 (antagonist; biochemical pActivity 8.29; cellular pActivity 8.32)
VERUCERFONT: CRHR1 (antagonist; biochemical pActivity 8.2; drug target)
Tildacerfont: CRHR1 (antagonist; biochemical pActivity 8.3)
NBI-35965: CRHR1 (antagonist; biochemical pActivity 8.4; cellular pActivity 7.8)
ONO-2333MS: CRHR1 (antagonist; biochemical pActivity 8.4; cellular pActivity 7.9; drug target)
DMP 696: CRHR1 (antagonist; biochemical pActivity 8.65; cellular pActivity 7.4)
R121919: CRHR1 (antagonist; biochemical pActivity 8.65; cellular pActivity 8.09)
astressin: CRHR1 (antagonist; biochemical pActivity 8.75); CRHR2 (antagonist; biochemical pActivity 8.9)
CRINECERFONT: CRHR1 (antagonist; biochemical pActivity 8.7; cellular pActivity 7.66; drug target)
EMICERFONT: CRHR1 (antagonist; cellular pActivity 7.16; drug target)
PD079086: CRHR1 (biochemical pActivity 10.15); CRHR2 (biochemical pActivity 9.92)
PD187485: CRHR1 (biochemical pActivity 5.75)
PD187486: CRHR1 (biochemical pActivity 6.84)
CRA 1001: CRHR1 (biochemical pActivity 7.66); CRHR2 (biochemical pActivity 7.66)
PD086341: CRHR1 (biochemical pActivity 7.74; cellular pActivity 8.7)
CHEMBL1807053: CRHR1 (biochemical pActivity 8.01; cellular pActivity 8.02)
VERUCERFONT: CRHR1 (biochemical pActivity 8.1)
SN 003: CRHR1 (biochemical pActivity 8.24)
BMS-561388: CRHR1 (biochemical pActivity 8.38; cellular pActivity 8.33)
PD-171729: CRHR1 (biochemical pActivity 8.3; cellular pActivity 8.3)
SC-241: CRHR1 (biochemical pActivity 8.43; cellular pActivity 8.43)
IL-488: CRHR1 (biochemical pActivity 8.54)
ANTALARMIN: CRHR1 (biochemical pActivity 9.0); CRHR2 (biochemical pActivity 9.0); RORC (biochemical pActivity 5.1)
CRF-1 antags, BMS: CRHR1 (biochemical pActivity 9.09); CRHR2 (cellular pActivity 7.41)
PD218374: CRHR1 (cellular pActivity 6.51)
PD129568: CRHR1 (cellular pActivity 6.58)
E-2508: CRHR1 (cellular pActivity 7.47)
PD076981: CRHR2 (agonist; biochemical pActivity 10.0); CRHR1 (agonist; biochemical pActivity 10.0)
K31440: CRHR2 (antagonist; biochemical pActivity 8.75)
astressin 2B: CRHR2 (antagonist; biochemical pActivity 8.89); CRHR1 (antagonist; biochemical pActivity 6.3)
K41498: CRHR2 (antagonist; biochemical pActivity 9.2)
corticorelin ovine: CRHR2 (biochemical pActivity 7.14); CRHR1 (biochemical pActivity 8.07)
Corticotropin zinc hydroxide: CRHR2 (biochemical pActivity 8.21); CRHR1 (biochemical pActivity 9.0); MC2R (agonist)
